Gene set: 16818645-SuppTable2
Species: Homo sapiens
Database: Harmonizome dataset GeneSigDB Published Gene Signatures
Study: PMID:16818645
Link: http://genesigdb.org/genesigdb/signaturedetail.jsp?signatureId=16818645-SuppTable2
Set type: PubMedID
Association: gene-PubMedID associations by PubMedID of publication reporting gene signature
Measurement: association by data aggregation

Genes (56):
ADCY1, ADM5, APOE, ARC, ATP6AP1L, BAIAP2, CCL1, CD52, CEMIP, CHAD, CLMP, CLRN3, COL1A1, COL2A1, CRABP2, CRLF1, CXCL14, DLX3, DNM1, DOCK11, DUSP2, EMILIN1, EPOP, ESRP1, FBXO2,
FCN3, FGF19, FGF23, FGFR3, FMNL1, FOXS1, GFRA2, HBA1, KISS1R, LEF1, LONRF2, LY6D, MYLK2, MYRF, NPW, PAK1, PAQR5, PGM5, PIK3AP1, PPP1R14A, PRSS35, RASGEF1A, RBP5, SNAP25, TMT1B,
TNRC6C, TWIST1, VASN, ZBTB7C, ZIC2, ZNF488
